# ZNF568 (zinc finger protein 568)

Organism: Homo sapiens
Source: ChEA3 tissue library, prostate
Content: genes co-expressed with the factor in samples of this tissue

Co-expressed genes (300):
ZNF850, ZFP14, ZNF347, ZNF101, RP5-1000K24.2, ZNF200, ZNF382, ZNF793, NIBAN3, ZNF470, HYKK, PDE6A, ABRAXAS1, ZNF667, CYB5R5, SCAI, ZNF429, ZNF283, CCDC30, MTO1, ZFP82, OLA1P3, ZNF506, ASPA, ZNF431,
SLC60A2, ZNF321P, ZNF234, KIR3DX1, ZNF665, ZNF383, ZNF570, CTCFL, WDR31, ABCA9, TEX9, ATCAY, ZNF675, RAD51D, EFCAB6, DNAL1, ZNF674, CACNG8, ZNF426, KLHL6, TMEM266, FAM227A, ZNF85, KIF6, ZNF713,
ZNF527, ZNF670-ZNF695, ZNF829, TMEM192, RP11-307A17.2, ZNF268, C5AR2, ZBTB8B, KLF8, ZNF233, ZDHHC15, ALG11, SAG, ZNF611, THAP6, ZNF333, LRRC57, C8orf34, ZNF891, SLC14A2, CTD-2245F17.3, ACTR3C, TMEM116, GPALPP1, PCDHA4,
GABPB2, XKR4, SLC7A14, CA5A, ZNF557, CCDC171, USHBP1, ZNF225, LIN28A, AL023806.1, ZNF519, SPATA6L, ZNF430, SLC1A6, POC1B, SLFN12L, TRIM73, MBD5, RP11-455G16.1, KIAA2012, TCF23, CACNA1A, SHC4, IL12RB1, AP4S1,
EFCAB11, TPH2, ANKS4B, FAM221A, RPS6KA5, CARD8, TRMT9B, ZNF320, AGO3, ODF2L, ZNF141, ZNF790, ANXA13, TCEANC2, IYD, ZNF660, C12orf76, ZNF555, SLC35E3, SLC27A5, GADL1, MCF2L2, PLEKHA5, CRYBB2P1, SLC24A4,
ZNF844, RP11-484L7.2, MAGI2, DLEU1, RP11-111M22.2, POU5F2, CFAP97D1, ZNF554, ACBD7, GALR1, TLCD2, CCDC125, CTC-281F24.3, ZBTB8A, ZNF493, HELB, ZNF280D, ZFP30, ZNF445, WHAMMP3, AC156455.2, LRRC74B, ZNF780A, HINFP, STK33,
FGF13, KLRD1, P2RX5-TAX1BP3, ZNF826P, HTN3, EYS, NPAP1, USP33, FOXL2NB, TMC2, ZNF439, HTN1, TTC34, MIPOL1, SPEF2, ZNF677, PCDHGA8, ANKLE1, FAM47E, KCNV1, AP3B2, AK9, RPAP2, TMEM213, MEFV,
GPR137C, PGBD4, CAPS2, SCRG1, WTIP, ZNF169, ITK, RNF125, CTD-2554C21.2, IFT81, RP11-386I23.1, PLA2G4C, TOGARAM2, TAF8, TRIM72, MYO15A, ZNF490, IGFL4, TRAPPC2, SMAD2, DRC8, CSF2RA, KPNA5, CCDC122, ZC3H11D,
KCNE4, FAM241A, ZNF562, ZNF573, AMN1, WDPCP, ZNF8, ZBTB25, ZNF566, ARL10, ZNF37BP, ZC3H12D, ORC4, P2RX4, CEP112, TCAF2, GPR82, MRPS17P1, AKR1B15, RYR3, ICA1L, RP11-153M7.3, MYLK3, CHRM5, HERC2P5,
DNAH7, ZNF549, ATAD2B, HERC2P8, ZKSCAN3, OR7D2, MACROD2, TBCK, ALG14, C4orf36, TMEM45A, HACE1, GLIPR1L2, CLN5, FSIP2, ERVW-1, C4BPB, RP11-286N22.8, KYNU, BLOC1S6, IKZF3, TSLIG3C, ZNF546, RP11-10O17.1, MAB21L3,
GTF2IRD2, ACOT11, ATP6V0A2, ZSCAN30, FRK, PCBD2, ZNF773, ZNF708, NOPCHAP1, ZNF26, SPATA17, C12orf60, SSTR2, NMNAT1, KCNA7, EPPIN, GPR155, SYT15, CYB5R4, ATP9B, MORN3, RPH3A, DELEC1, CEP89, LINC00680,
SEPTIN7P2, SLC9A4, KRABD5, SULT1B1, ATP10B, CDKL5, MTRFR, HSD17B2, IGSF6, ZNF66, NECTIN4-AS1, GTF2IP7, ZNF440, ZNF19, GSG1, DRC3, PAAF1, BCAS4, UPB1, PRDM5, ASB3, SPN, TYW5, MAPKAPK5, NANOG
